Organism: Homo sapiens
Source: Enrichr library Tissue Protein Expression from Human Proteome Map
Set type: proteins with high abundance in a cell line or tissue by mass spectrometry
Resource: http://www.humanproteomemap.org/index.php

Genes (301):
ABCB11, ABCC2, ACER1, ACHE, ADAMTS12, ADAMTSL3, AGBL3, ALDH8A1, ANKRD2, ANKRD22, ANO7, APLF, ARL4A, ARX, ASPRV1, B4GALT6, BBIP1, BCL6, BICDL2, BMPR2, BTBD17, BTN1A1, C1orf167, C20orf202, C22orf15,
C6orf132, C6orf136, C6orf141, CACNA1E, CACNA1S, CAMSAP2, CAPN12, CAPZA3, CAVIN4, CCDC125, CCDC138, CD70, CEACAM3, CEACAM6, CENPP, CERS3, CES4A, CLDN10, CLHC1, CNFN, CNGA3, COQ10A, COX11, COX18, CRCT1,
CREB3L1, CREB3L2, CREB3L4, CREB5, CRYBB2, CSMD2, CTNND2, CYP4F11, CYP4F12, CYP4F2, CYP4F3, CYP4F8, DCAF17, DDX25, DEGS2, DEUP1, DHRS7C, DIRAS3, DLL4, DMKN, DUOX2, DUOXA1, DUOXA2, E2F5, E2F6,
ECT2, EDNRB, EN1, ESRRA, ETAA1, ETV3, EXT1, FAM180A, FAM181A, FAM25A, FAM25C, FAM25G, FBXO15, FEM1C, FEZF2, FMO1, GDPD3, GJB2, GKN2, GNG4, GPR25, GRAMD1A, GRIN1, GSKIP, HDAC8,
HDIP1, HEMK2, HES4, HMX3, HOMER1, HOXB9, HRC, HSPB2, HYDIN, ID4, IFIT1B, IFNA5, IFTAP, IGSF22, IGSF3, IL20RB, IL36A, IL40, ILDR2, ISM1, KAT2A, KCNJ8, KCNMB2, KCNN2, KIAA1958,
KICS2, KIF18A, KIF3C, KLF11, KLHL10, KLHL38, KLHL40, KLK13, KLK8, LHX2, LIPF, LPIN3, LRRC39, LRRC71, LYNX1, MAB21L4, MADCAM1, MAGI3, MAP3K12, MIGA1, MIR205HG, MIS18BP1, MLIP, MMP16, MPZL2,
MRGPRE, MS4A14, MSMO1, MUC20, MUC21, MYBPC2, MYBPH, MYOG, MYOZ1, MYOZ2, MYOZ3, NAP1L2, NARF, NHS, NMNAT2, NT5DC2, NTNG2, NUSAP1, OR12D2, OR2W3, OVOL2, OXGR1, PALMD, PARP8, PAX3,
PCDH11X, PCDH11Y, PCDHB10, PCDHB9, PCDHGA2, PCDHGC4, PCSK7, PDRG1, PGA3, PGA4, PGA5, PGBD2, PHOX2B, PLA2G4F, PLLP, POU1F1, PRAMEF10, PRELID3B, PRICKLE2, PRODH, PRRT3, PSAPL1, PXMP4, PYROXD2, RBM43,
REEP2, REP15, RGS22, RIMS1, RMND5B, RNF10, RNF125, RNLS, RTN4R, RTTN, S100A1, S100A7, S100A7A, SACK1C, SACK1G, SCLT1, SELENON, SEPTIN12, SETBP1, SEZ6L, SFTPA1, SGCG, SH2D7, SH3BP4, SHANK1,
SHOX2, SHROOM2, SHROOM4, SLC1A6, SLC20A1, SLC25A44, SLC26A5, SLC26A8, SLC35F5, SLC38A4, SLC45A2, SLC4A5, SLC7A1, SMIM18, SMTNL1, SNAI1, SNAI2, SNAPC5, SOX10, SOX21, SQLE, ST3GAL5, STARD13, SUCO, SULF1,
SYNPO2L, SYT10, TCAP, TCN2, TCP11, TEKT1, TEX14, TFAP2D, TGFB2, THAP4, TIGD2, TIGD4, TIGD7, TLR10, TMEM231, TMEM38A, TMPRSS11E, TMPRSS3, TNIP3, TNNI2, TNNI3, TNNT1, TNNT3, TOPBP1, TOR3A,
TPRG1, TRABD2A, TRIM16L, TRIM46, TRPV5, TTC22, TTC31, TTLL3, TTLL7, UBN2, UNC45B, USP26, USP30, VSIG10L, VWA3A, WDPCP, XIRP1, YRDC, ZC3H12C, ZDHHC2, ZFAT, ZFP3, ZNF275, ZNF648, ZNF746,
ZRANB3

Set: adult esophagus
